Gene list: KEGG_MEDICUS_REFERENCE_INTEGRIN_ALPHA4BETA7_SIGNALING
Species: Homo sapiens
Database: MSigDB 2026.2.Hs, KEGG MEDICUS pathways
Description: Pathway Definition from KEGG: (MADCAM1,VCAM1,FN1,OPN) -> ITGA4+ITGB7 -> (Adaptor,FAK,Src). Integrin alpha4beta7 signaling. Pathway ID: N01973. Pathway type: Reference. Pathway class: nt06548 Integrin signaling.
Exact source: N01973

Members (24):
- ACTN1 (actinin alpha 1)
- ACTN4 (actinin alpha 4)
- FERMT1 (FERM domain containing kindlin 1)
- FERMT2 (FERM domain containing kindlin 2)
- FERMT3 (FERM domain containing kindlin 3)
- FLNA (filamin A)
- FLNB (filamin B)
- FN1 (fibronectin 1)
- ITGA4 (integrin subunit alpha 4)
- ITGB7 (integrin subunit beta 7)
- LIMS1 (LIM zinc finger domain containing 1)
- LIMS2 (LIM zinc finger domain containing 2)
- MADCAM1 (mucosal vascular addressin cell adhesion molecule 1)
- PARVA (parvin alpha)
- PARVB (parvin beta)
- PARVG (parvin gamma)
- PTK2 (protein tyrosine kinase 2)
- PXN (paxillin)
- SPP1 (secreted phosphoprotein 1)
- SRC (SRC proto-oncogene, non-receptor tyrosine kinase)
- TLN1 (talin 1)
- TLN2 (talin 2)
- VCAM1 (vascular cell adhesion molecule 1)
- VCL (vinculin)
